Organism: Escherichia coli K-12
Source: Gene Ontology annotations
Aspect: biological process
Evidence codes: IMP mutant phenotype

Genes annotated directly (1):
- lgoD: acts upstream of or within, IMP PMID:17088549

GO term: L-galactonate catabolic process
The chemical reactions and pathways resulting in the breakdown of L-galactonate, the anion of L-galactonic acid.
Identifier: GO:0034195
Synonyms: L-galactonate breakdown; L-galactonate catabolism; L-galactonate degradation
Parent terms: is a carbohydrate catabolic process; is a aldonic acid catabolic process
